Organism: Homo sapiens
Source: Enrichr library PFOCR Pathways 2023
Set type: genes read from a pathway figure of a published paper
Resource: https://pfocr.wikipathways.org/

Genes (10):
- GOT2 (glutamic-oxaloacetic transaminase 2)
- HIF1A (hypoxia inducible factor 1 subunit alpha)
- MDH1 (malate dehydrogenase 1)
- PAK1 (p21 (RAC1) activated kinase 1)
- PAK2 (p21 (RAC1) activated kinase 2)
- PDK1 (pyruvate dehydrogenase kinase 1)
- PHGDH (phosphoglycerate dehydrogenase)
- PSPH (phosphoserine phosphatase)
- SHMT1 (serine hydroxymethyltransferase 1)
- SHMT2 (serine hydroxymethyltransferase 2)

Gene set: PMC5264313 F4
Study: PMC5264313
